Gene set: hypophysis
Species: Danio rerio
Database: FishEnrichr library Anatomy GeneRIF
Set type: genes linked to the term through PubMed papers that mention both

Genes (18):
gata2a, sox4b, dmrta2, nos2b, otpb, kiss1, pomca, kiss2, cyp21a2, smtlb, gper1, greb1, fgf3, avp, fgf10a, kiss1ra, sim1a, cnga2a
